# THEMIS+ TNFAIP6+ Layer 5-6 Glutamatergic Neuron CL0000679

Organism: Homo sapiens
Source: Enrichr library Azimuth Cell Types 2021
Set type: marker genes of a cell type
Resource: https://azimuth.hubmapconsortium.org/

Genes (10):
- TNFAIP6 (TNF alpha induced protein 6)
- HS3ST2 (heparan sulfate-glucosamine 3-sulfotransferase 2)
- SPOCK1 (SPARC (osteonectin), cwcv and kazal like domains proteoglycan 1)
- RXFP1 (relaxin family peptide receptor 1)
- THEMIS (thymocyte selection associated)
- MKX (mohawk homeobox)
- KCTD16 (potassium channel tetramerization domain containing 16)
- TSHZ2 (teashirt zinc finger homeobox 2)
- CDH12 (cadherin 12)
- CDH9 (cadherin 9)
